Disease: Bilateral striopallidodentate calcinosis
Species: Homo sapiens
Database: Orphanet rare diseases and associated genes
Description: Bilateral striopallidodentate calcinosis (BSPDC, also erroneously called Fahr disease) is characterized by the accumulation of calcium deposits in different brain regions, particularly the basal ganglia and dentate nucleus, and is often associated with neurodegeneration.
Identifier: ORPHA:1980
Parent terms: is a Genetic dementia; is a Rare parkinsonian syndrome due to genetic neurodegenerative disease; is a Rare syndromic intellectual disability without multiple congenital anomalies/dysmorphic syndrome; is a Rare parkinsonian syndrome due to neurodegenerative disease; is a Rare dementia

Associated genes (9):
- NAA60 (N-alpha-acetyltransferase 60, NatF catalytic subunit): disease-causing germline mutation(s) (loss of function), PMID:38480682
- JAM2 (junctional adhesion molecule 2): disease-causing germline mutation(s) (loss of function), PMID:31851307
- PDGFRB (platelet derived growth factor receptor beta): disease-causing germline mutation(s), PMID:23255827 PMID:20301594
- SLC20A2 (solute carrier family 20 member 2): disease-causing germline mutation(s), PMID:22327515 PMID:20301594
- MYORG (myogenesis regulating glycosidase): disease-causing germline mutation(s), PMID:30649222
- CMPK2 (cytidine/uridine monophosphate kinase 2): disease-causing germline mutation(s) (loss of function), PMID:36443312
- XPR1 (xenotropic and polytropic retrovirus receptor 1): disease-causing germline mutation(s), PMID:25938945
- RRP12 (ribosomal RNA processing 12 homolog): disease-causing germline mutation(s), PMID:41059649
- PDGFB (platelet derived growth factor subunit B): disease-causing germline mutation(s) (loss of function), PMID:23913003 PMID:20301594
